Organism: Homo sapiens
Source: TFLink, small-scale evidence

Targets (18):
- AICDA (activation induced cytidine deaminase): inferred by curator [TRRUST]; PMID 29087512, 18203819
- BBC3 (BCL2 binding component 3): chromatin immunoprecipitation assay, inferred by curator [GTRD, ReMap, TRRUST]; PMID 27924024, 29087512, 29126285, 23684607
- CD4 (CD4 molecule): inferred by curator [TRRUST]; PMID 29087512, 17486074
- CDH1 (cadherin 1): inferred by curator [TRRUST]; PMID 29087512, 20053763
- CDK6 (cyclin dependent kinase 6): chromatin immunoprecipitation assay, inferred by curator [GTRD, ReMap, TRRUST]; PMID 27924024, 29087512, 29126285, 21788410
- CDKN1A (cyclin dependent kinase inhibitor 1A): chromatin immunoprecipitation assay, inferred by curator [GTRD, TRRUST]; PMID 19125693, 15856770, 27924024, 29087512, 23684607
- CIITA (class II major histocompatibility complex transactivator): chromatin immunoprecipitation assay, inferred by curator [FANTOM4_via_DoRothEA, GTRD, ReMap]; PMID 16951349, 29126285, 27924024, 20211142
- CR2 (complement C3d receptor 2): chromatin immunoprecipitation assay, electrophoretic mobility shift assay, inferred by curator [GTRD, HTRI, ReMap, TRRUST]; PMID 29126285, 27924024, 11739509, 29087512, 22900683
- EXO1 (exonuclease 1): chromatin immunoprecipitation assay, inferred by curator [GTRD, ReMap, TRRUST]; PMID 29087512, 19698732, 29126285, 27924024
- FOS (Fos proto-oncogene, AP-1 transcription factor subunit): chromatin immunoprecipitation assay, inferred by curator [FANTOM4_via_DoRothEA, GTRD, ReMap]; PMID 29126285, 12242287, 20211142, 8604338, 27924024, 8386804
- FZR1 (fizzy and cell division cycle 20 related 1): chromatin immunoprecipitation assay, inferred by curator [GTRD, ReMap, TRRUST]; PMID 29126285, 29087512, 20053763, 27924024
- IL5RA (interleukin 5 receptor subunit alpha): chromatin immunoprecipitation assay, inferred by curator [GTRD, ReMap, TRRUST]; PMID 19231596, 29087512, 29126285, 27924024
- INS (insulin): inferred by curator [TRRUST]; PMID 9665477, 10567574, 29087512
- MYC (MYC proto-oncogene, bHLH transcription factor): chromatin immunoprecipitation assay, inferred by curator [GTRD, ReMap, TRRUST]; PMID 22384858, 29126285, 21788410, 27924024, 29087512
- NFKBIL1 (NFKB inhibitor like 1): chromatin immunoprecipitation assay, electrophoretic mobility shift assay, inferred by curator [GTRD, HTRI, ReMap]; PMID 15473256, 27924024, 29126285, 22900683
- POU5F1 (POU class 5 homeobox 1): inferred by curator [TRRUST]; PMID 29087512, 21725619
- RAG1 (recombination activating 1): chromatin immunoprecipitation assay, inferred by curator [GTRD, ReMap, TRRUST]; PMID 29126285, 29087512, 21655267, 27924024
- SCT (secretin): chromatin immunoprecipitation assay, electrophoretic mobility shift assay, inferred by curator [HTRI]; PMID 15118068, 22900683

Transcription factor: TCF3 (transcription factor 3)
